TET3 (tet methylcytosine dioxygenase 3)
Homo sapiens, ChEA3 tissue library, ovary

Content: genes co-expressed with the factor in samples of this tissue

Co-expressed genes (300):
GPC1, RP1-229K20.5, FHIP1B, CSNK1G2P1, KLF13, ACSS1, SUN2, HSPG2, MYO9B, SDK1, CSDC2, NBEAL2, DENND4B, FAM53B, KDM4B, MBD6, ZEB2, GRAMD1A, ENTPD6, AC018755.18, ALOX5, SRCAP, FKBP5, C3orf36, FOSB,
ABTB1, PER1, TMEM94, KSR1, HDAC4, ZNF275, GMIP, CSF2RB, MMP25, MICAL1, MAU2, ZFP36, DIP2A, RAB11FIP3, SLC4A3, GARIN4, SFRP5, UGP2, CTB-16J4.1, DIRAS3, PRDM15, NR5A2, MRTFA, SLCO2A1, SNX18,
KIF13B, NPTX2, IL6ST, HERC2, PGS1, NOTCH1, ZMIZ1, PRMT2IP, CCNL1, KDM6B, PORCN, FGR, PRKCH, AQP2, RP11-217F16.1, TMEM229B, DPYSL3, FOSL2, FDX1, NREP, RAPGEF1, CYTH4, LAMB2, KLHL4, KIAA0513,
SEMA3A, CYBC1, TAB3, FOXO1, ARHGAP45, TNFSF11, MTCL2, ZCCHC14, RUNX1, ULK1, PHRF1, GRK2, DOK3, TCAF1P1, AKNA, ECE1, CLCN6, SLC6A6, PLEKHH1, ITGB2, HPCAL4, CHFR, KMT2D, FMNL1, ARHGAP20,
BCL9L, JUN, EP300, PCGF3, TECRL, PRPF40B, RP11-206L10.2, ADAM8, PLP1, ARHGAP9, PREX1, UNC13D, AMOTL1, HSPB3, PRKX, ITGAX, GREB1, DHCR24, MYO1F, ZFAND5, ANKS1A, KDM5C, NCOR2, RP11-1212A22.1, TOM1L2,
TBC1D9B, GASK1B, JCAD, PLXNB2, DOCK8, SORBS2, TCAF1, SLC38A10, SIPA1, RUNX2, SH2D3C, PRKAR2B, PTGS2, SLC46A3, KMT2B, THBS4, LRRC8A, RPL17P46, TECPR1, PTK2B, ATP1A1, ZNF75A, STAB1, MYO15B, SLC35E2B,
GAA, RALGDS, PXYLP1, PLEKHM2, NR4A1, JMJD7-PLA2G4B, ARL5AP3, SBF1, PGAP6, MAN2C1, HSD11B1, PHC2, BET1L, PRRC2B, NACAD, CTIF, ARHGEF11, SPHKAP, CDC42BPB, STXBP2, FOXN3, PRR12, SLC47A1, NISCH, HUWE1,
NLRC5, ZZEF1, SH3BP2, IGF1R, SETD1B, GSE1, LILRB3, EP400, KCNQ1, IGHEP2, DYSF, GAK, BRD4, RPL21P133, EGR2, MTCO1P39, PLXNA1, HCFC1, SEPTIN6, VASH1, RAI1, SIN3B, RTL9, PACS2, FOS,
GATA6, DENND3, C1QTNF1, GPC6, TMEM200A, TYK2, RARA, ADAMTS9, ATG16L2, LZTR1, APPL2, CD93, C1orf141, DGKQ, MAP3K5, SRPX, RP11-1113L8.2, SYN1, TMC8, CD99, PLXNB3, WWC3, ITGAM, MAN2B2, TLN1,
SARM1, XYLT1, ABCC1, TMEM184B, FLVCR2, P2RX1, RNF44, STAT5B, SIK2, SCAP, PTPRN, HELZ2, LL0XNC01-37G1.2, WI2-1896O14.1, ZBED1, MFSD6, TMC5, IGF2R, HTT, RP11-12J10.3, FRMD8, CITED1, FCGR3B, MTCO3P11, TMEM229A,
AOC3, PACS1, VPS9D1, NAXD, GLDN, LRP1, RASSF5, ATP13A1, MEF2D, ACAN, HDAC5, ITPR1, TOM1, FAM219A, NUDT16, TRRAP, TSPYL4, TBC1D17, ARID1A, AHDC1, CORO1A, PKN1, CICP14, MYO1G, SEC14L1,
NADK, PCNX1, PIK3R5, AADAC, RGL1, UNC5C, TSHZ2, TTYH3, WFS1, PIK3CD, FLRT2, WIPF3, NT5C1A, FCGR2A, GRIN2C, MGAT3, NECAB2, HSD3B2, CSNK1D, PCNX3, FOXK1, MBD1, ANKRD13D, MEF2C, FAAP100
